# KLF13 (KLF transcription factor 13)

Organism: Homo sapiens
Source: ChEA3 tissue library, liver
Content: genes co-expressed with the factor in samples of this tissue

Co-expressed genes (300):
EPB41, SPTB, SLC25A37, SPTA1, RHAG, CPOX, ANK1, USP32, KCNH2, TFRC, LDB1, NBAS, USP24, BMP2K, H1-3, UBAC1, SOFU1, H1-5, H2BC27P, MFHAS1, ADD2, RP13-228J13.6, USP15, SLC25A21, H1-4,
ERMAP, H1-2, H2BC14, GYPB, DNAJC6, TRIM67, ERFE, RFESD, FAM53B, IL9R, SACK1A, ASIC4, RAPGEF2, ABCB10, HBG2, FECH, TAL1, SIGLEC6, KREMEN1, ICAM4, ITGA4, CFAP77, IFNK, KEL, PLEKHH3,
GYPA, CLCN4, PRG2, SPN, GYPC, MTHFR, QTRT1P1, MDN1, GYPE, PRG3, GALNT10, DPY19L2P1, KLF1, UROS, LXN, H2AC18, RP11-549L6.2, RP11-506H20.2, RP11-381E24.4, CSNK1G2P1, KCTD9P1, KIT, SLC4A1, RSL24D1P8, CRYBA4,
H4C5, POLQ, HERC2, H2AC21, YOD1, ORC1, BTRC, AC073850.6, RP11-474L11.5, WNK3, KNL1, H3C4, RNF144A, RP11-575G13.2, AC005730.2, H4C11, GAD1, ALAS2, DPRXP1, CENPE, KBTBD8, TAF4B, AMMECR1, SNX18P7, ZNF175,
AC005477.1, NCAPG, DUTP2, ITM2BP1, RP11-20B24.3, HMGB2, RP11-107K17.2, HBBP1, SNRPGP18, NRSN1, TAFA2, TMPO, ATP11B, RP4-814D15.1, SDHCP3, WSCD2, ZNF8-ERVK3-1, GPR52, ANKRD61, SYCP2L, MAS1LP1, LMO2, ATP5MFP1, HMGB1P30, KATNBL1P3,
HPGDS, DHX9, CENPF, MAVS, RP11-366I13.3, EPX, GBGT1, XK, H3C11, GCM2, RP11-177N22.2, OR2AT4, DDX18P5, ST3GAL2, MTOR, RP11-12J10.3, BRCA2, DCAF13P3, PPIP5K2, H4C14, H2BC9, HMGB3P27, HLTF, ASPM, GAPVD1,
RP11-432B6.1, SEC22C, RP11-673D15.9, H3C7, SEPTIN14P12, RP11-10L12.2, FKBP5, PHF6, MAPK14, KIF5A, CA8, ARHGAP19, FLCN, H4C6, H2BC26, RP11-454L9.2, MCM10, RP11-224O19.4, LBR, BLM, KIF15, H2AC7, AC007919.19, TET3, NDUFA5P2,
NTRK1, RP11-673E1.3, PDIK1L, PLK4, SPATA9, ZGRF1, H2AC20, EIF3A, AC109631.1, H2BC10, JARID2, OR10Z1, RP11-174F8.1, GS1-165B14.2, HK1, CLCN3, HBE1, RPL39P26, H2AC13, VWA5A, UBTF, BNIP3P38, ABT1P1, PLCG2, RP11-65B23.5,
SHLD2P2, HSPE1P13, RBM15, EPS15, RP13-228J13.8, CTD-2566J3.2, PIP5K1B, RP11-381E24.1, AC002366.3, RPSAP13, LYL1, YAP1P1, COX6CP13, CD36, SLC25A14P1, TAS2R64P, IARS1, EXO1, HMMR, H2BC3, NUP153, RP11-203L2.3, AC002543.2, AREL1, RP11-430C7.2,
PPOX, RP11-539E17.3, RP11-95I19.1, ALS2, XPO4, RBL1, AMBRA1, CCNA2, MARCHF8, ATP1B4, ATP6V0A2, HEATR1, FBXO5, CEP85, H3C2, HIRA, CTB-78O21.1, EZH1, CELA2B, EPB42, KIF11, RP11-712B9.6, AFG3L2, GTPBP2, CPA3,
MYL4, AKAP4, H3C12, WDHD1, H2BC12, ZNF451, RP1-179N16.3, STAT5A, RP11-673D15.7, TFDP2, GCSAML, ANKLE1, DUTP7, MCM4, ABCC5, RP11-477L16.2, MKI67, PISD, MPHOSPH9, RP11-627K11.3, COL6A5, HBS1L, KIF18A, AC004381.6, H2BC5,
HMGB3P16, VN1R42P, CEP192, KNTC1, KLHDC8A, MTMR3, MAN2A2, RP11-477E3.2, RP11-812I20.2, RP11-209D20.2, ADCY7, ANKRD18B, RP1-27C22.1, DLGAP5, AC064850.4, KLF4P1, RP11-278C7.2, SMC4, KDM3B, GAPDHP39, H2BC17, NUDT4B, NUDT4P2, RYKP1, RP11-95I19.2
